# PMC5752532-oncotarget-08-109436-s004.xlsx-Cancer Vs Normal-up-Small Cell Lung Cancer

Organism: Homo sapiens
Source: Enrichr library Rummagene signatures
Set type: gene sets mined from supplementary tables of open-access papers
Resource: https://rummagene.com/

Labelled up (16):
APAF1, CCNE1, CDK2, CDK4, CHUK, COL4A1, E2F1, E2F3, ITGA2, ITGAV, ITGB1, LAMB3, PIAS2, PIAS4, PIK3CD, TRAF4

Study: PMC5752532
